Organism: Homo sapiens
Source: DisGeNET, curated associations
Class: Disease or Syndrome

Associated genes (20):
- COL11A1 (collagen type XI alpha 1 chain): score 0.44; CTD; 1 papers
- COMP (cartilage oligomeric matrix protein): score 0.44; CTD; 1 papers
- SMAD3 (SMAD family member 3): score 0.44; CTD; 1 papers
- HFE (homeostatic iron regulator): score 0.42; CTD; 1 papers
- GDF5 (growth differentiation factor 5): score 0.42; GENOMICS_ENGLAND; 0 papers
- IL11 (interleukin 11): score 0.41; CTD; 2 papers
- SMO (smoothened, frizzled class receptor): score 0.41; CTD; 1 papers
- CHADL (chondroadherin like): score 0.41; CTD; 2 papers
- RUNX2 (RUNX family transcription factor 2): score 0.40; CTD; 1 papers
- TNC (tenascin C): score 0.40; CTD; 1 papers
- ITIH1 (inter-alpha-trypsin inhibitor heavy chain 1): score 0.40; CTD; 1 papers
- LMX1B (LIM homeobox transcription factor 1 beta): score 0.40; CTD; 1 papers
- LTBP3 (latent transforming growth factor beta binding protein 3): score 0.40; CTD; 1 papers
- MAPT (microtubule associated protein tau): score 0.40; CTD; 1 papers
- HDAC9 (histone deacetylase 9): score 0.40; CTD; 1 papers
- ASTN2 (astrotactin 2): score 0.40; CTD; 1 papers
- FILIP1 (filamin A interacting protein 1): score 0.40; CTD; 1 papers
- CRHR1 (corticotropin releasing hormone receptor 1): score 0.30; CTD; 1 papers
- DMP1 (dentin matrix acidic phosphoprotein 1): score 0.30; GENOMICS_ENGLAND; 0 papers
- DIABLO (diablo IAP-binding mitochondrial protein): score 0.30; CTD; 1 papers

Disease: Osteoarthritis of hip
UMLS: C0029410
